Gene set: Sudden infant death syndrome
Species: Homo sapiens
Database: Enrichr library DisGeNET
Set type: genes associated with a disease
Resource: https://www.disgenet.org

Genes (77):
- HSP90AA1 (heat shock protein 90 alpha family class A member 1)
- CHRNB2 (cholinergic receptor nicotinic beta 2 subunit)
- ZBED1 (zinc finger BED-type containing 1)
- HADHA (hydroxyacyl-CoA dehydrogenase trifunctional multienzyme complex subunit alpha)
- EPHX2 (epoxide hydrolase 2)
- KCNA4 (potassium voltage-gated channel subfamily A member 4)
- TPH2 (tryptophan hydroxylase 2)
- PRRT2 (proline rich transmembrane protein 2)
- CYP2C19 (cytochrome P450 family 2 subfamily C member 19)
- AQP4 (aquaporin 4)
- IL1A (interleukin 1 alpha)
- SLC6A4 (solute carrier family 6 member 4)
- GNB3 (G protein subunit beta 3)
- IL6 (interleukin 6)
- CYP2C18 (cytochrome P450 family 2 subfamily C member 18)
- CYP2B6 (cytochrome P450 family 2 subfamily B member 6)
- P2RY1 (purinergic receptor P2Y1)
- TNF (tumor necrosis factor)
- SLC6A3 (solute carrier family 6 member 3)
- POMC (proopiomelanocortin)
- GJA1 (gap junction protein alpha 1)
- TSPYL1 (TSPY like 1)
- SLC37A4 (solute carrier family 37 member 4)
- KCNA5 (potassium voltage-gated channel subfamily A member 5)
- VEGFA (vascular endothelial growth factor A)
- RYR2 (ryanodine receptor 2)
- CYP2C9 (cytochrome P450 family 2 subfamily C member 9)
- VHL (von Hippel-Lindau tumor suppressor)
- CDH15 (cadherin 15)
- GCK (glucokinase)
- ACADM (acyl-CoA dehydrogenase medium chain)
- CAV3 (caveolin 3)
- SNTA1 (syntrophin alpha 1)
- SSTR2 (somatostatin receptor 2)
- HSPA14 (heat shock protein family A (Hsp70) member 14)
- GPD1L (glycerol-3-phosphate dehydrogenase 1 like)
- SRA1 (steroid receptor RNA activator 1)
- IDS (iduronate 2-sulfatase)
- FEV (FEV transcription factor, ETS family member)
- CYP4F3 (cytochrome P450 family 4 subfamily F member 3)
- IL10 (interleukin 10)
- CHRNA4 (cholinergic receptor nicotinic alpha 4 subunit)
- FMO3 (flavin containing dimethylaniline monoxygenase 3)
- IGHMBP2 (immunoglobulin mu DNA binding protein 2)
- KCNQ1 (potassium voltage-gated channel subfamily Q member 1)
- CD14 (CD14 molecule)
- PRNP (prion protein (Kanno blood group))
- SULT1A1 (sulfotransferase family 1A member 1)
- TAC1 (tachykinin precursor 1)
- CHRNA7 (cholinergic receptor nicotinic alpha 7 subunit)
- HSPD1 (heat shock protein family D (Hsp60) member 1)
- KCNH2 (potassium voltage-gated channel subfamily H member 2)
- MAOA (monoamine oxidase A)
- SCN1B (sodium voltage-gated channel beta subunit 1)
- FOS (Fos proto-oncogene, AP-1 transcription factor subunit)
- APOE (apolipoprotein E)
- HTR1A (5-hydroxytryptamine receptor 1A)
- HSPA4 (heat shock protein family A (Hsp70) member 4)
- FUT2 (fucosyltransferase 2 (H blood group))
- SCN5A (sodium voltage-gated channel alpha subunit 5)
- CHAT (choline O-acetyltransferase)
- SLC9A3 (solute carrier family 9 member A3)
- IL1B (interleukin 1 beta)
- PHOX2B (paired like homeobox 2B)
- SEA (S13 erythroblastosis (avian) oncogene homolog)
- IL1RN (interleukin 1 receptor antagonist)
- MALAT1 (metastasis associated lung adenocarcinoma transcript 1)
- KCNA3 (potassium voltage-gated channel subfamily A member 3)
- DMBT1 (deleted in malignant brain tumors 1)
- OR2AG1 (olfactory receptor family 2 subfamily AG member 1)
- G6PC1 (glucose-6-phosphatase catalytic subunit 1)
- KCNK3 (potassium two pore domain channel subfamily K member 3)
- KCND3 (potassium voltage-gated channel subfamily D member 3)
- MIF (macrophage migration inhibitory factor)
- KCNJ8 (potassium inwardly rectifying channel subfamily J member 8)
- SETBP1 (SET binding protein 1)
- TH (tyrosine hydroxylase)
